# Hemicrania Migraine

Organism: Homo sapiens
Source: Harmonizome dataset DisGeNET Gene-Disease Associations
Set type: disease
Association: gene-disease associations curated from genetic association studies
Measurement: genetic association by data aggregation from genome-wide association and other genetic association studies

Genes (9):
CALCA ESR1 FHL5 HTR2A LRP1 PRDM16 SUGCT TGFBR2 TRPM8

Link: https://www.disgenet.org/browser/0/1/0/C0018984
